Organism: Homo sapiens
Source: Enrichr library lncHUB lncRNA Co-Expression
Set type: genes whose expression correlates most with the named gene across public RNA-seq samples
Resource: https://amp.pharm.mssm.edu/lnchub/

Genes (100):
ACYP2 ADCY2 ADGRB3 ANK2 APBB1 ARHGEF9 ARNT2 ASTN1 ATP6V0E2 ATP6V1G2 B3GAT1 B4GAT1 BBS2 BEX4 C14orf132 C3orf18 CADM2 CDH20 CDIP1 CDS2 CLASP2 CLIP3 CNTN1 CPE CTNND2
DCLK2 DDX25 DMAC2L DNAJC18 DNER DPP6 DTNA FAM13C FAM168A FAM171B FBXO44 FEZ1 FMN2 GABARAPL2 GDI1 GNAO1 GPM6A GPM6B GPRC5B GRIK4 HABP4 HDHD2 IGIP IQCK KCNB1
KCNJ10 KIF1A KLHL32 LASP1NB LSAMP MAGI2 MAPK8IP1 MORN4 MTURN NALCN NAP1L3 NAP1L5 NCAM1 NDRG2 OTUD7A PFKM PHYHIPL PINK1 PLEKHB1 PNMA1 POU6F1 PPP2R2B RAB39B RAB41 RAB6B
REEP2 RTN3 RUFY3 SALL2 SCAMP5 SERP2 SH3GL2 SLC22A17 SMIM45 SNN SPARCL1 SYT11 TCEAL2 TERF2IP THRA TLCD5 TMOD2 TSC22D4 TSPAN7 TSPYL4 VAMP2 WASF3 ZBTB47 ZHX3 ZNF843

Set: LINC02427
